Organism: Caenorhabditis elegans
Source: Alliance of Genome Resources disease annotations
Evidence codes: IEA electronic annotation

Associated genes (4):
- mup-2 (Troponin T): implicated via orthology, IEA based on TNNT2 (Hsa), Tnnt2 (Mmu)
- tnt-4 (Troponin T, skeletal muscle): implicated via orthology, IEA based on TNNT2 (Hsa), Tnnt2 (Mmu)
- tnt-3 (TropoNin T;Troponin T): implicated via orthology, IEA based on TNNT2 (Hsa), Tnnt2 (Mmu)
- tnt-2 (Troponin T): implicated via orthology, IEA based on TNNT2 (Hsa), Tnnt2 (Mmu)

Disease: hypertrophic cardiomyopathy 2
A familial hypertrophic cardiomyopathy that has material basis in heterozygous mutation in the cardiac troponin-T2 gene (TNNT2).
Identifier: DOID:0110308
Synonyms: cardiomyopathy familial hypertrophic 2; CMH2
Parent terms: is a familial hypertrophic cardiomyopathy
